type II interferon receptor activity
Homo sapiens, Gene Ontology annotations

Combining with interferon-gamma (a type II interferon) and transmitting the signal from one side of the membrane to the other to initiate a change in cell activity.

Identifier: GO:0004906
Synonyms: IFN-gamma receptor activity; IFNG receptor activity; interferon-gamma receptor activity
Parent terms: is a interferon receptor activity
Aspect: molecular function
Evidence codes: IDA direct assay; NAS non-traceable author statement; TAS traceable author statement

Genes annotated directly (2):
- IFNGR1 (interferon gamma receptor 1): enables, IDA PMID:20015550; IDA (part of type III interferon-mediated signaling pathway; occurs in plasma membrane) PMID:20015550; TAS PMID:2971451
- IFNGR2 (interferon gamma receptor 2): enables, IDA (part of type III interferon-mediated signaling pathway; occurs in plasma membrane) PMID:20015550; TAS PMID:9616207

Complexes and other annotated entities (1):
- Interferon gamma receptor-ligand complex: enables, NAS PMID:15864272
